mitochondrial signal sequence receptor activity
Homo sapiens, Gene Ontology annotations

Binding to a mitochondrial targeting sequence, a short stretch of amino acids found in a protein that acts as a signal to localize the protein to the mitochondrion.

Identifier: GO:0140436
Parent terms: is a signal sequence receptor activity
Aspect: molecular function
Evidence codes: IDA direct assay; ISS sequence or structural similarity

Genes annotated directly (2):
- TOMM20 (translocase of outer mitochondrial membrane 20): enables, IDA PMID:14557246; IDA PMID:35733257
- TOMM70 (translocase of outer mitochondrial membrane 70): enables, ISS
